GO term: carbohydrate derivative catabolic process
Species: Homo sapiens
Database: Gene Ontology annotations
Description: The chemical reactions and pathways resulting in the breakdown of carbohydrate derivative.
Identifier: GO:1901136
Synonyms: carbohydrate derivative breakdown; carbohydrate derivative catabolism; carbohydrate derivative degradation
Parent terms: is a catabolic process; is a carbohydrate derivative metabolic process
Child terms with annotated genes: aminoglycan catabolic process (33); glycoprotein catabolic process (43); lipopolysaccharide catabolic process (1); ribonucleotide catabolic process (78); glycolipid catabolic process (25); glycerol-3-phosphate catabolic process (2); amino sugar catabolic process (13); deoxyribose phosphate catabolic process (34); glycosyl compound catabolic process (20)
Aspect: biological process
Evidence codes: IEA electronic annotation; TAS traceable author statement

Genes annotated directly (2):
- IDS (iduronate 2-sulfatase): involved in, IEA
- BPGM (bisphosphoglycerate mutase): involved in, TAS

Further genes annotated to more specific terms (196):
PFKFB3, CEMIP2, GPD1L, NAGLU, ENTPD1, AOAH, PGAM2, PDE9A, CHI3L2, PDE5A, SMUG1, FBXO2, ENTPD4, ITPA, PGK1, PFKFB4, HYAL4, ADA, ARSB, SCARB2, PGLYRP4, CD44, NEIL2, M6PR, PFKP,
SUMF2, GCK, SULF2, PDE2A, FUCA1, GPC1, NAGA, TGFB1, GALC, GPD1, PKLR, PFKFB1, NUDT18, NT5C1B, DNPH1, CHIT1, GPI, NEU4, ENO1, PGK2, DPYD, PDE7A, PKM, GM2A, ADAMTS12,
PGAM1, CTBS, NCCRP1, LYG1, HINT1, GUSB, DPYS, NPL, PGLYRP3, LCT, HEXA, NEIL1, NUDT15, PDE4A, NT5E, HPSE2, HKDC1, ENTPD5, ADPGK, GNPDA1, STAB2, MAN2B1, MAN2B2, FOXK1, PGLYRP2,
CTSL, LYG2, FBXO6, ALDOC, NAGK, PDE10A, ENPP4, PSAP, NTHL1, FBXO17, HGSNAT, STT3B, FBXO27, HEXB, HK2, GBA3, MBD4, UPB1, SPAM1, AMDHD2, PDE8A, ADAMTS20, ALDOB, CHIA, GNAT1,
LYVE1, ENPP7, PNLIPRP2, UNG, HMMR, PDE4D, HYAL2, PGM1, EDEM3, TYMP, FGF2, ENTPD7, XDH, PFKL, CDA, HYAL1, RENBP, MAPDA, ALDH1A1, ENO4, PDE1A, PDE4B, EDEM2, CEMIP, SULF1,
NEU1, FUCA2, UPP1, PGLYRP1, ADA2, NUDT1, SAMHD1, OGA, ARSA, GDA, GBA1, HPSE, PNP, NUDT16, NGLY1, ENO2, FOXK2, DCTPP1, ENO3, MMP12, NT5C2, PFKFB2, BTK, NT5C, IDUA,
NT5C3A, UPP2, GALNS, GBA2, SMPD1, NT5DC4, NT5M, EDEM1, NEU3, ADAMTS4, PDE8B, CHI3L1, GNPDA2, GAPDHS, PFKM, HK3, OVGP1, NEU2, TDG, Q6ZN92, HYAL3, PGAM4, MANBA, SUMF1, FBXO44,
LDHA, GLA, TPI1, HPRT1, SGSH, NT5C1A, AMPD3, OGG1, PDE7B, MAN1A1, GLB1, SLC9A1, GNS, PDE4C, ALDOA, UCP2, DUT, DERA, HK1, GAPDH, ENTPD6
